# PD226754

Organism: Homo sapiens
Source: Probes & Drugs

Targets (8):
- KDM4E (lysine demethylase 4E): biochemical pActivity 4.4
- ALDH1A1 (aldehyde dehydrogenase 1 family member A1): biochemical pActivity 4.4
- CYP2C9 (cytochrome P450 family 2 subfamily C member 9): biochemical pActivity 4.95
- GAA (alpha glucosidase): biochemical pActivity 5.9
- CYP2C19 (cytochrome P450 family 2 subfamily C member 19): biochemical pActivity 5.6
- HTT (huntingtin): biochemical pActivity 4.45
- CYP2D6 (cytochrome P450 family 2 subfamily D member 6 (gene/pseudogene)): biochemical pActivity 5.0
- CYP1A2 (cytochrome P450 family 1 subfamily A member 2): biochemical pActivity 6.9
